MAP2K3 (Homo sapiens): relations recorded in MSigDB transcription factor motif sets

MAP2K3 has its expression controlled by ATF2; CEBPA; CEBPB; CEBPD; FOXA1; HMGA1; HNF4A; NFIL3; NR2F2; PITX2; PPARA; SP1; STAT5A; STAT5B; STAT6.